Organism: Homo sapiens
Source: Harmonizome dataset CCLE Cell Line Gene Mutation Profiles
Set type: cell line
Association: gene-cell line associations by mutation of gene in cell line
Measurement: gene mutation by hybrid capture sequencing

Genes (73):
TP63 ROBO2 FN1 NPR1 RPS6KA5 CYP1A2 TTN EP300 VEGFC AKAP12 RECQL4 FASTK CIT HNF1A RARB FLI1 MAP3K1 MAP3K14 HSP90B1 FGFR3 EGF TEC ROR2 TRPS1 CREB3L2
ETV1 CLTCL1 MYC NEK3 MAPK9 NCOA2 TP53 AKAP9 FLT4 ILK PCDH15 GRIA3 NPM1 UBE3B BCR ATP11A TGS1 BLNK PIK3C2A PXN MAST4 ERCC5 STAT5A MYLK TCF12
CACNB2 NCAM1 NR1H2 EPHA6 MAML3 AURKC ADGRG4 CEP43 IGF1R MAP2K6 KRAS OMG AAK1 TNFRSF1B CNTN6 MAF RASGRF1 ZNF276 PRKDC GCNT2 TRIM33 EML4 EPHB6

Gene set: YAPC
